Organism: Mus musculus
Source: MSigDB 2026.2.Mm, Mammalian Phenotype Ontology

Members (88):
Top1mt Slc2a1 Pik3r1 Ralgapa1 Ppara Ppp1r3a Txnip Gys1 Enho Rarres2 Crtc2 Prkca Trip10 Slc13a5 Thrb Aqp7 Plin5 Slc2a4 Kcna3 Ehd2 Gatm Ins2 Hkdc1 C2cd5 Npy1r
Fabp5 Fabp3 Ppp1r3c Serpina3c Tnks2 Mark3 Tbc1d1 Bbs12 Pparg Tafa2 Ank2 Col5a3 Thra Degs1 Crtc3 Cpt1c Mad2l1bp Lmbrd1 Mark2 Trp53 Nr1d1 Stra6 Cbl Steap4 Inpp5k
Prkab2 Ptpn11 Foxk2 Plaat3 Sesn2 Abhd6 Foxa3 Abhd15 Acot11 Tlr4 Arfgef3 Rtn2 Akt2 Sik2 Tlr2 Prkcq Epm2a Nr1h2 Ceacam2 Prkaa1 Mir148a Cdk5r1 Lipe Tnks Cebpa
Cd36 Gnas Tbc1d4 Cebpb Immt Itprid2 Abcc9 Jmjd8 Prkaa2 E2f1 Trarg1 Mgat4a Slc27a1

Set: MP_ABNORMAL_CELLULAR_GLUCOSE_UPTAKE
anomaly in the ability of a cell to take in glucose from the environment
Exact source: MP:0003925
